troponin I binding (GO:0031013)
Mus musculus, miEAA, GO Annotations indirect mature

microRNAs (7):
mmu-miR-1192, mmu-miR-17-5p, mmu-miR-290a-5p, mmu-miR-292a-5p, mmu-miR-3082-3p, mmu-miR-495-3p, mmu-miR-5119
